Compound: HEMTAC CDK4/6 degrader 1
Species: Homo sapiens
Database: Probes & Drugs

Targets (4):
- CDK4 (cyclin dependent kinase 4): cellular pActivity 7.58
- CDK6 (cyclin dependent kinase 6): cellular pActivity 7.72
- HSP90AA1 (heat shock protein 90 alpha family class A member 1): biochemical pActivity 6.45
- HSP90AB1 (heat shock protein 90 alpha family class B member 1): cellular pActivity 7.72
